GO term: apolipoprotein binding
Species: Homo sapiens
Database: Gene Ontology annotations
Description: Binding to an apolipoprotein, the protein component of a lipoprotein complex.
Identifier: GO:0034185
Parent terms: is a protein binding
Child terms with annotated genes: apolipoprotein A-I binding (5)
Aspect: molecular function
Evidence codes: IBA biological aspect of ancestor; IC inferred by curator; IDA direct assay; IEA electronic annotation; IPI physical interaction; ISS sequence or structural similarity

Genes annotated directly (17):
- ABCA1 (ATP binding cassette subfamily A member 1): enables, IPI with APOA2 PMID:11162594
- APP (amyloid beta precursor protein): enables, IPI with APOE (occurs in cerebrospinal fluid) PMID:22138302; IPI with APOA1 (occurs in high-density lipoprotein particle) PMID:9211985; IPI with APOE (occurs in low-density lipoprotein particle; occurs in intermediate-density lipoprotein particle; occurs in very-low-density lipoprotein particle) PMID:9211985; IPI with UniProtKB:P04639 (occurs in low-density lipoprotein particle; occurs in intermediate-density lipoprotein particle; occurs in very-low-density lipoprotein particle; occurs in high-density lipoprotein particle) PMID:9211985; 2 more
- HSPD1 (heat shock protein family D (Hsp60) member 1): enables, IPI with APOA2 PMID:11027668
- LILRB4 (leukocyte immunoglobulin like receptor B4): enables, IDA PMID:30333625
- LIPC (lipase C, hepatic type): enables, ISS; IBA
- LPA (lipoprotein(a)): enables, IPI with APOH PMID:9269765; IEA
- LPL (lipoprotein lipase): enables, IPI with APOA5 PMID:15178420; IBA
- LRP1 (LDL receptor related protein 1): enables, IPI with APOA5 PMID:18635818; IDA PMID:2779654; IBA
- LRP4 (LDL receptor related protein 4): enables, IEA
- LRP8 (LDL receptor related protein 8): enables, IC PMID:8626535; IEA
- MAPT (microtubule associated protein tau): enables, IPI with APOE PMID:7566652
- MTTP (microsomal triglyceride transfer protein): enables, IEA
- PCSK9 (proprotein convertase subtilisin/kexin type 9): enables, ISS; IEA
- PLG (plasminogen): enables, IPI with APOH PMID:16480936; IEA
- SCARB1 (scavenger receptor class B member 1): enables, IPI with APOA2 PMID:10764676; IEA
- TREM2 (triggering receptor expressed on myeloid cells 2): enables, IPI with APOE PMID:27477018; IPI with APOA2 PMID:27477018; IPI with APOB PMID:27477018; IPI with CLU PMID:27477018
- VLDLR (very low density lipoprotein receptor): enables, IDA PMID:10571240; ISS; IBA

Further genes annotated to more specific terms (1):
- LCAT (lecithin-cholesterol acyltransferase)
